Relations of Homo sapiens KCNH1 in curated interaction databases, through Pathway Commons

KCNH1 interacts with BCAR1 (BioGRID) [PMID 33001583]; CALM1 (IntAct/BioGRID) [PMID 10880439, 22841712]; CALM2 (IntAct/BioGRID) [PMID 10880439, 16478480, 20708613]; CALM3 (BioGRID) [PMID 10880439]; CD2BP2 (HPRD) [PMID 11943152]; CUL7 (BioGRID) [PMID 36717938]; FASTKD5 (IntAct/BioGRID) [PMID 25416956]; KCNB1 (BioGRID) [PMID 12060745]; KCNC1 (BioGRID) [PMID 12060745]; KCNF1 (BioGRID/HPRD) [PMID 12060745]; METTL3 (IntAct/BioGRID) [PMID 29507755]; MKRN1 (BioGRID) [PMID 33647316]; MTDH (BioGRID) [PMID 22199357]; NTAQ1 (IntAct/BioGRID) [PMID 25416956]; PRKN (BioGRID) [PMID 35256949]; RAB11A (IntAct) [PMID 22841712]; RABEP1 (IntAct) [PMID 22841712]; SDCBP (IntAct/BioGRID) [PMID 25416956]; STK38 (IntAct) [PMID 20708613]; TRIM22 (HPRD) [PMID 9722534].